# Caapa

Organism: Caenorhabditis elegans
Source: Alliance of Genome Resources curated wild-type expression

embryonic cell

Genes expressed here (3):
- pal-1 (Homeobox protein pal-1): (Nematoda Life Stage, immunohistochemistry) PMID:11133155
- hlh-2 (Helix-loop-helix protein hlh-2): (Nematoda Life Stage, immunohistochemistry) PMID:9187144
- hlh-14 (Helix-loop-helix protein 14): (Nematoda Life Stage, in situ reporter) PMID:21698137; (Nematoda Life Stage, in situ reporter) PMID:14627726

Identifier: WBbt:0006123
Parent terms: is a embryonic cell
